# Tdh

Organism: Mus musculus
Source: miEAA, NPInter mature

microRNAs (22):
- mmu-miR-136-5p
- mmu-miR-146a-5p
- mmu-miR-146b-5p
- mmu-miR-182-5p
- mmu-miR-1a-3p
- mmu-miR-206-3p
- mmu-miR-216a-5p
- mmu-miR-216b-5p
- mmu-miR-29b-3p
- mmu-miR-29c-3p
- mmu-miR-30a-5p
- mmu-miR-30b-5p
- mmu-miR-30c-5p
- mmu-miR-30d-5p
- mmu-miR-30e-5p
- mmu-miR-324-5p
- mmu-miR-338-3p
- mmu-miR-370-3p
- mmu-miR-384-3p
- mmu-miR-499-5p
- mmu-miR-6349
- mmu-miR-6382
